Later-stage progenitor cell, Retina
Homo sapiens, CellMarker 2.0

Papers: Single-Cell Transcriptomic Comparison of Human Fetal Retina, hPSC-Derived Retinal Organoids, and Long-Term Retinal Cultures. Cell reports 2020 (PMID 32023475)
Tissue: Retina
Condition: normal

Marker genes (2):
- FABP7 (fatty acid binding protein 7): experiment (PMID 32023475)
- RGS16 (regulator of G protein signaling 16): experiment (PMID 32023475)
